Organism: Rattus norvegicus
Source: Gene Ontology annotations
Aspect: biological process
Evidence codes: ISO sequence orthology

Shown not to apply (2):
- Slc25a19l1 (solute carrier family 25 member 19 like 1): involved in, ISO
- Slc25a19 (solute carrier family 25 member 19): involved in, ISO

GO term: deoxynucleotide transport
The directed movement of a deoxynucleotide, a deoxyribonucleoside in ester linkage to phosphate, commonly at the 5' position of deoxyribose, into, out of or within a cell.
Identifier: GO:0030302
Parent terms: is a nucleotide transport; is a carbohydrate derivative transport
